microRNA set: AC131097.3
Species: Homo sapiens
Database: miEAA, NPInter mature

microRNAs (4):
- hsa-miR-6884-5p
- hsa-miR-485-3p
- hsa-miR-31-5p
- hsa-miR-335-3p
